Phenotype: abnormal renal/urinary system physiology
Species: Mus musculus
Database: Mouse Genome Informatics, Mammalian Phenotype annotations of single-gene genotypes
Description: any functional anomaly of any of the organs or tissues responsible for fluid volume regulation, regulating electrolytes, maintaining acid-base homeostasis, and elimination of water and water soluble waste products in an organism
Identifier: MP:0005502
Synonyms: abnormal urinary system function
Parent terms: is a renal/urinary system phenotype
Child terms with annotated genes: abnormal urination (147); abnormal kidney physiology (374); abnormal ureter physiology (5); abnormal urine homeostasis (476); abnormal urinary bladder physiology (39); renal/urinary system inflammation (180)
Further genes annotated only to more specific terms: 702

Genes whose perturbation gives this phenotype (7):
- Agt (angiotensinogen): Agt<tm1Ii>/Agt<tm1Ii> PMID:9507206
- Agtr2 (angiotensin II receptor, type 2): Agtr2<tm1Tin>/Y PMID:10024874; Agtr2<tm1Tin>/Agtr2<tm1Tin> PMID:10024874
- Arhgdia (Rho GDP dissociation inhibitor alpha): Arhgdia<tm1Ytk>/Arhgdia<tm1Ytk> PMID:10498891
- Man2a1 (mannosidase 2, alpha 1): Man2a1<tm1Jxm>/Man2a1<tm1Jxm> PMID:11158608
- Mep1a (meprin 1 alpha): Mep1a<tm1Bond>/Mep1a<tm1Bond> PMID:18971209
- Mpv17 (MpV17 mitochondrial inner membrane protein): Mpv17/Mpv17 PMID:10673153
- Wnk4 (WNK lysine deficient protein kinase 4): Wnk4<tm1Pfi>/Wnk4<tm1Pfi> PMID:22550170
